IQCA1 (Homo sapiens): relations recorded in curated interaction databases

IQCA1 interacts with PRKN (BioGRID) [PMID 35256949].
IQCA1 is in a complex with CCDC65 (IntAct) [PMID 14681455, 37258679]; DRC1 (IntAct) [PMID 14681455, 37258679]; DRC3 (IntAct) [PMID 14681455, 37258679]; DRC7 (IntAct) [PMID 14681455, 37258679]; EFCAB2 (IntAct) [PMID 14681455, 37258679]; FBXL13 (IntAct) [PMID 14681455, 37258679]; GAS8 (IntAct) [PMID 14681455, 37258679]; IQCD (IntAct) [PMID 14681455, 37258679]; IQCG (IntAct) [PMID 14681455, 37258679]; TCTE1 (IntAct) [PMID 14681455, 37258679].